# GO0032909 regulation of transforming growth factor beta2 production

Organism: Homo sapiens
Source: miEAA, miRWalk GO mature

microRNAs (34):
- hsa-let-7b-5p
- hsa-miR-106b-3p
- hsa-miR-107
- hsa-miR-130a-3p
- hsa-miR-130b-3p
- hsa-miR-138-5p
- hsa-miR-141-3p
- hsa-miR-146a-5p
- hsa-miR-155-5p
- hsa-miR-17-5p
- hsa-miR-182-5p
- hsa-miR-186-5p
- hsa-miR-18a-5p
- hsa-miR-193b-3p
- hsa-miR-199a-5p
- hsa-miR-199b-5p
- hsa-miR-19a-3p
- hsa-miR-19b-3p
- hsa-miR-200a-3p
- hsa-miR-20a-5p
- hsa-miR-20b-5p
- hsa-miR-21-5p
- hsa-miR-224-5p
- hsa-miR-26a-5p
- hsa-miR-301a-3p
- hsa-miR-335-5p
- hsa-miR-33a-5p
- hsa-miR-375-3p
- hsa-miR-424-5p
- hsa-miR-454-3p
- hsa-miR-483-3p
- hsa-miR-519c-3p
- hsa-miR-92a-3p
- hsa-miR-93-5p
